Organism: Homo sapiens
Source: miEAA, NPInter mature

microRNAs (15):
- hsa-miR-103a-2-5p
- hsa-miR-369-3p
- hsa-miR-1273c
- hsa-miR-29a-3p
- hsa-miR-1303
- hsa-miR-424-3p
- hsa-miR-551b-3p
- hsa-miR-543
- hsa-miR-29b-2-5p
- hsa-miR-655-3p
- hsa-miR-338-3p
- hsa-miR-494-3p
- hsa-miR-29c-3p
- hsa-miR-1261
- hsa-miR-607

microRNA set: PER3
